# CENPB (centromere protein B)

Organism: Homo sapiens
Source: ChEA3 tissue library, adipose
Content: genes co-expressed with the factor in samples of this tissue

Co-expressed genes (300):
TRMT61A, RPS6KA4, NR1H2, CHMP1A, RBM42, TMEM250, DVL1, SSBP4, AXIN1, GNA11, RNH1, LRFN4, PUF60, GIPC1, ZNF768, DOHH, IRF2BP1, CTBP1, CACTIN, MBD3, ZNF598, U2AF2, STRN4, SCRIB, CPTP,
ZNF787, MPG, CSNK1G2, BTBD2, HOMER3, ZGPAT, NELFB, RFNG, CORO1B, SIRT6, TMUB1, PLCB3, SNRPB, SLC75A1, PFKL, MAP3K10, ABHD16B, GAS2L1, CAPN1, RALY, KIAA2013, ABHD17A, CAVIN3, UBXN6, ARHGDIA,
STK11, TSSC4, MEX3D, UBE2J2, CTDP1, MCRIP1, PKN1, E4F1, TELO2, B4GALT2, TBCB, GTPBP6, GNB2, NT5C, RABL6, COPE, TBL3, SAMD1, CAPN15, MAP1LC3A, SF3A2, FAAP100, YIPF2, MZT2B, ZNF579,
PPP1R37, CTU1, IKBKG, FBXW5, SCAND1, TMEM115, TNIP2, MXRA8, ZFTRAF1, RABEP2, GMEB2, LRP3, ACD, FLII, EHD1, FZR1, UBALD1, CHLSN, ARFRP1, GPAA1, TOLLIP, TSR3, PTDSS2, NME3, DPP7,
RPUSD1, AKT1, AIP, TRAF2, SMIM29, TCF3, UPF1, WIZ, LZTS2, PLPP7, WDR5, ZNF524, BAD, RBM10, MAP2K2, EIF5A, THAP4, SYDE1, HOXC5, NFKBIL1, CDC34, BOP1, DRAP1, LMAN2, SSNA1,
SPSB2, MAP1S, DNAAF5, ZDHHC8, ENTR1, PIGQ, FAM50B, MRPL38, GALK1, OAZ1, ORAI1, MRM1, SGTA, TSPAN4, TSC22D4, NACC1, POLRMT, SCYL1, ZNF865, FASTK, GET4, DNLZ, PRKAR1B, ATXN7L3, ARHGEF18,
DGCR2, HMG20B, MEPCE, THAP11, JOSD2, ZFPL1, SCAF1, PAXX, LYPLA2, MIIP, SLC52A2, SELENOM, SLC27A4, POP7, MED26, ADAT3, EMD, SLC38A10, TAX1BP3, C1orf159, ENTPD6, HDAC5, PTBP1, ZNF668, ZNF408,
HSPBP1, TRABD, OSBPL5, ZMYND19, ZNF358, IRAK1, C16orf86, ERF, MACROD1, CEP170B, ZNF628, ADCK5, FAM89B, SDHAF1, INTS1, CDK2AP2, CHMP6, ASPSCR1, SH3GL1, INKA1, PEX10, SLC10A3, HGS, ZNF513, METRNL,
TRIR, C11orf68, PRXL2B, FBXL15, SENP3, NAGLU, CDC42EP1, TEKTIP1, MIGA2, RPL18A, VARS1, AP5Z1, ATG4B, MMP17, TRIM28, SPATA2L, TUBB4B, TRIP6, TUSC1, DDA1, MYPOP, NDOR1, NDUFA11, FAM174C, MRPL28,
SNAPC2, EMC6, MTA1, RAB11FIP3, AGAP3, IRX2-DT, NHP2, PLEKHF1, NXT1, MIB2, ZBTB17, NOC4L, SLC39A3, TM9SF1, MRPL4, POLD1, RPLP1, OGFR, MRPL41, ARF5, NSUN5, NOC2L, PPP1R26, TADA3, SLC2A4RG,
DDX39A, TRMT2A, FAM53A, MEN1, MYBBP1A, LRRC45, SNAPC4, THOP1, ARHGAP39, MRPS34, NAGPA, PANK4, B3GAT3, ZNF771, CD320, RP4-583P15.15, DAPK3, KLHL17, UBL4A, PCBP4, RAB35, NAB2, REXO1, IDUA, ATG4D,
MXD4, DHX34, AJM1, SDF4, FBXW9, PFN1, RHBDF1, FKBP8, PPP2R1A, KATNB1, CCDC106, ABCD1, KHSRP, KCTD17, ARPC1B, PPP5C, GPS1, RNF126, STUB1, SAC3D1, CCDC22, LEMD2, SART1, NOSIP, ARFGAP1
